# mitochondrial DNA depletion syndrome 9

Organism: Drosophila melanogaster
Source: Alliance of Genome Resources disease annotations
Evidence codes: IEA electronic annotation

A mitochondrial DNA depletion syndrome that is characterized by infantile onset of hypotonia, lactic acidosis, severe psychomotor retardation, progressive neurologic deterioration, and excretion of methylmalonic acid, and has material basis in autosomal recessive inheritance of homozygous or compound heterozygous mutation in the alpha subunit of the succinate-CoA ligase gene on chromosome 2p11.

Associated genes (2):
- Scsalpha1 (Succinyl-coenzyme A synthetase alpha subunit 1): implicated via orthology, IEA based on SUCLG1 (Hsa)
- Scsalpha2 (Succinyl-coenzyme A synthetase alpha subunit 2): implicated via orthology, IEA based on SUCLG1 (Hsa)

Identifier: DOID:0080128
Synonyms: fatal infantile lactic acidosis; Mitochondrial DNA Depletion Syndrome 9 (Encephalomyopathic Type with Methylmalonic Aciduria); mitochondrial DNA depletion syndrome 9 (encephalomyopathic with methylmalonic aciduria); MTDPS9; SUCLG1-RELATED CONDITION
Parent terms: is a autosomal recessive disease; is a mitochondrial DNA depletion syndrome; is a lactic acidosis; is a Succinate-Coa Ligase Deficiency
